DG(20:3n6/0:0/20:4n6)
Homo sapiens, Harmonizome dataset HMDB Metabolites of Enzymes

Link: http://www.hmdb.ca/metabolites/HMDB56322
Set type: metabolite
Association: protein-metabolite associations by manual literature curation
Measurement: association by literature curation

Genes (108):
ARHGAP29, PLCD3, STAC3, PNPLA3, CDC42BPB, DGKG, DGKB, PLCB1, PLCB2, UNC13A, PLCE1, ROCK2, DGKD, PLPP3, CDC42BPG, SGMS2, PLCG1, RAPGEF2, DGKE, CHPT1, PRKCE, TRPC6, AKAP13, PRKD2, PRKCD,
LIPC, DGKK, TNS2, PRKD1, KSR1, RASGRP2, PRKD3, AWAT2, LIPF, CEL, DGKA, MOGAT2, DAGLB, PLCB4, PLCH1, GAL3ST1, ARHGEF2, RASGRP4, AWAT1, PLCD1, DGAT2L6, PRKCQ, PLCZ1, PNLIPRP1, MOGAT1,
PNPLA2, DGKH, ARHGAP45, LIPE, VAV2, PLCG2, RAF1, DAGLA, PNPLA4, ROCK1, KSR2, CIT, PGS1, TRPC7, UNC13B, GMIP, PRKCI, CDS2, ARHGEF28, CDS1, MOGAT3, PNLIPRP3, PITPNM1, PRKCH, PLCD4,
PNLIPRP2, RASSF1, PLEKHM3, TRPC3, DEF8, CDC42BPA, PNLIP, CDIPT, PLPP1, BRAF, PLCH2, AGK, PRKCZ, SLC27A1, PRKCG, DGKQ, DGAT1, DGAT2, RASGRP1, PRKCB, PCYT1A, UNC13C, LPL, MYO9B, PLPP2,
PLCB3, LIPG, VAV3, PLEKHM1, PRKCA, SGMS1, DGKI, ARAF
